# egg coat

Organism: Rattus norvegicus
Source: Gene Ontology annotations
Aspect: cellular component
Evidence codes: IBA biological aspect of ancestor; IEA electronic annotation; ISO sequence orthology; ISS sequence or structural similarity

A specialized extracellular matrix that surrounds the plasma membrane of the ovum of animals. The egg coat provides structural support and can play an essential role in oogenesis, fertilization and early development.

Genes annotated directly: is active in, IBA | located in, ISS; IEA; ISO (4):
Zp1, Zp2, Zp3, Zp4

Identifier: GO:0035805
Parent terms: is a specialized extracellular matrix
